# CALCOCO1 (calcium binding and coiled-coil domain 1)

Organism: Homo sapiens
Source: RegNetwork

Targets (13):
APTX, CREBBP, CRYBA2, CTNNBL1, CYTH3, EP300, FOSL1, KLHL27, KRT15, MAPK1, NDC80, SH3GL3, TBC1D17
